microRNA set: CGUGGGA
Species: Gallus gallus
Database: miEAA, miRBase Seed family mature

microRNAs (1):
- gga-miR-1809
